Acute monocytic/monoblastic leukemia
Homo sapiens, Enrichr library DisGeNET

Set type: genes associated with a disease
Resource: https://www.disgenet.org

Genes (28):
- ALL1 (Leukemia, acute lymphocytic, susceptibility to, 1)
- PAG1 (phosphoprotein membrane anchor with glycosphingolipid microdomains 1)
- KAT6A (lysine acetyltransferase 6A)
- DNMT3A (DNA methyltransferase 3 alpha)
- NOS2 (nitric oxide synthase 2)
- FOXN3 (forkhead box N3)
- EIF4E (eukaryotic translation initiation factor 4E)
- GPI (glucose-6-phosphate isomerase)
- DAB2IP (DAB2 interacting protein)
- PCBP4 (poly(rC) binding protein 4)
- HRX (Hyperreflexia)
- OPN1LW (opsin 1, long wave sensitive)
- F3 (coagulation factor III, tissue factor)
- KMT2A (lysine methyltransferase 2A)
- TNFSF14 (TNF superfamily member 14)
- MME (membrane metalloendopeptidase)
- CD19 (CD19 molecule)
- HTC2 (hypertrichosis 2 (generalized, congenital))
- CD34 (CD34 molecule)
- CD38 (CD38 molecule)
- ANXA2 (annexin A2)
- TLR4 (toll like receptor 4)
- NME1 (NME/NM23 nucleoside diphosphate kinase 1)
- VDR (vitamin D receptor)
- MLLT10 (MLLT10 histone lysine methyltransferase DOT1L cofactor)
- CSF1R (colony stimulating factor 1 receptor)
- CDKN2A (cyclin dependent kinase inhibitor 2A)
- CREBBP (CREB binding lysine acetyltransferase)
